GO Cellular Component 2018
Organism: Caenorhabditis elegans
Source: WormEnrichr
Each entry lists genes annotated to a Gene Ontology cellular component.

rrp-8, hpl-2, ubc-1, hpl-1, set-25, aldo-2, ubc-12, aldo-1 (heterochromatin (GO:0000792))
unc-78, pat-4, unc-87, aipl-1, nab-1 (actomyosin (GO:0042641))
syp-1, him-14, syp-2, msh-5, mlh-1, rec-8, zhp-3 (synaptonemal structure (GO:0099086))
yop-1, C18B2.5, unc-59, arv-1, unc-61 (cell cortex part (GO:0044448))
tftc-1, tftc-3, tlf-1, tbp-1, vep-1, tftc-5 (RNA polymerase III transcription factor complex (GO:0090576))
B0280.2, hipr-1, Y18D10A.22, C31C9.6, wsp-1, cap-1, tag-138, wip-1 (endocytic patch (GO:0061645))
